Disease: cataract 21 multiple types
Species: Homo sapiens
Database: GenCC gene-disease validity submissions
Identifier: MONDO:0012437

Genes (1):
- MAF (MAF bZIP transcription factor): strong (autosomal dominant, Ambry Genetics); definitive (autosomal dominant, G2P) PMID:11772997 PMID:16470690
